GO term: negative regulation of adenosine receptor signaling pathway
Species: Homo sapiens
Database: Gene Ontology annotations
Description: Any process that stops, prevents, or reduces the frequency, rate or extent of the adenosine receptor signaling pathway. The adenosine receptor pathway is the series of molecular signals generated as a consequence of an adenosine receptor binding to one of its physiological ligands.
Identifier: GO:0060169
Synonyms: negative regulation of adenosine receptor signalling pathway
Parent terms: is a negative regulation of G protein-coupled receptor signaling pathway; is a regulation of adenosine receptor signaling pathway
Regulates: negatively regulates G protein-coupled adenosine receptor signaling pathway
Aspect: biological process
Evidence codes: IBA biological aspect of ancestor; IDA direct assay

Genes annotated directly (1):
- ADA (adenosine deaminase): involved in, IDA PMID:16670267; IBA
